MP_INCREASED_SUSCEPTIBILITY_TO_HEPATIC_STEATOSIS
Mus musculus, MSigDB 2026.2.Mm, Mammalian Phenotype Ontology

more likely than normal to develop hepatic steatosis

Exact source: MP:0031265

Members (26):
Ninj2, Otud3, 2010003K11Rik, Prdx5, Enpp6, Creld2, Fndc5, Pik3c2a, Plaat3, Cyp2b10, Ank2, Adipoq, Rpl26, Hmgcr, Khk, Ces2a, Bmal1, C1qtnf12, Slc25a47, Hacl1, Clspn, Rhbdd1, Ppa1, Lepr, Acot12,
Aida
